Cockayne Syndrome, Type I
Homo sapiens, DisGeNET, all sources

UMLS: C0751039
Class: Disease or Syndrome

Score 0.3 or more (3):
- ERCC8 (ERCC excision repair 8, CSA ubiquitin ligase complex subunit)
- ERCC6 (ERCC excision repair 6, chromatin remodeling factor)
- ERCC4 (ERCC excision repair 4, endonuclease catalytic subunit)

Score 0.1 to 0.3 (3):
- CSH1 (chorionic somatomammotropin hormone 1)
- CSH2 (chorionic somatomammotropin hormone 2)
- ERCC8-AS1 (ERCC8 antisense RNA 1)

Score below 0.1, mostly text-mined (74):
- HSPA9 (heat shock protein family A (Hsp70) member 9)
- ALAS2 (5'-aminolevulinate synthase 2)
- SLC25A38 (solute carrier family 25 member 38)
- ALDH2 (aldehyde dehydrogenase 2 family member)
- ERCC2 (ERCC excision repair 2, TFIIH core complex helicase subunit)
- GZMB (granzyme B)
- HMOX1 (heme oxygenase 1)
- ABCB1 (ATP binding cassette subfamily B member 1)
- XPA (XPA, DNA damage recognition and repair factor)
- FOXP3 (forkhead box P3)
- XAB2 (XPA binding protein 2)
- AHR (aryl hydrocarbon receptor)
- AKT1 (AKT serine/threonine kinase 1)
- AKR1B1 (aldo-keto reductase family 1 member B)
- ANXA5 (annexin A5)
- APOE (apolipoprotein E)
- BDNF (brain derived neurotrophic factor)
- BMP2 (bone morphogenetic protein 2)
- MYRF (myelin regulatory factor)
- CAT (catalase)
- CD38 (CD38 molecule)
- CDKN1A (cyclin dependent kinase inhibitor 1A)
- COMT (catechol-O-methyltransferase)
- CYBB (cytochrome b-245 beta chain)
- CYP3A5 (cytochrome P450 family 3 subfamily A member 5)
- EPO (erythropoietin)
- ERCC3 (ERCC excision repair 3, TFIIH core complex helicase subunit)
- ERCC5 (ERCC excision repair 5, endonuclease)
- MS4A2 (membrane spanning 4-domains A2)
- GTF2H1 (general transcription factor IIH subunit 1)
- GTF2H2 (general transcription factor IIH subunit 2)
- GTF2H3 (general transcription factor IIH subunit 3)
- GTF2H4 (general transcription factor IIH subunit 4)
- IL2RA (interleukin 2 receptor subunit alpha)
- IL2RB (interleukin 2 receptor subunit beta)
- IL6 (interleukin 6)
- IL7R (interleukin 7 receptor)
- IL10 (interleukin 10)
- IL18 (interleukin 18)
- ISG20 (interferon stimulated exonuclease gene 20)
- MET (MET proto-oncogene, receptor tyrosine kinase)
- NOS3 (nitric oxide synthase 3)
- OLR1 (oxidized low density lipoprotein receptor 1)
- PCYT1A (phosphate cytidylyltransferase 1A, choline)
- PECAM1 (platelet and endothelial cell adhesion molecule 1)
- PKM (pyruvate kinase M1/2)
- POLH (DNA polymerase eta)
- PON1 (paraoxonase 1)
- PPID (peptidylprolyl isomerase D)
- MAPK3 (mitogen-activated protein kinase 3)
- CCL2 (C-C motif chemokine ligand 2)
- CCL3 (C-C motif chemokine ligand 3)
- SFRP1 (secreted frizzled related protein 1)
- SMN1 (survival of motor neuron 1, telomeric)
- SMN2 (survival of motor neuron 2, centromeric)
- TGFB1 (transforming growth factor beta 1)
- VEGFA (vascular endothelial growth factor A)
- XIST (X inactive specific transcript)
- XPC (XPC complex subunit, DNA damage recognition and repair factor)
- DLK1 (delta like non-canonical Notch ligand 1)
- PPIF (peptidylprolyl isomerase F)
- POLQ (DNA polymerase theta)
- NES (nestin)
- TBC1D9 (TBC1 domain family member 9)
- SUN1 (Sad1 and UNC84 domain containing 1)
- DLL1 (delta like canonical Notch ligand 1)
- PHF11 (PHD finger protein 11)
- PNO1 (partner of NOB1 homolog)
- SLC12A9 (solute carrier family 12 member 9)
- GTF2H5 (general transcription factor IIH subunit 5)
- MIRLET7I (microRNA let-7i)
- MIR144 (microRNA 144)
- ERICD (E2F1-regulated inhibitor of cell death)
- CERNA3 (competing endogenous lncRNA 3 for miR-645)
